GO term: positive regulation of transmission of nerve impulse
Species: Canis lupus familiaris
Database: Gene Ontology annotations
Description: Any process that activates, maintains or increases the frequency, rate or extent of transmission of a nerve impulse, the sequential electrochemical polarization and depolarization that travels across the membrane of a neuron in response to stimulation.
Identifier: GO:0051971
Synonyms: positive regulation of conduction of nerve impulse; up regulation of transmission of nerve impulse; up-regulation of transmission of nerve impulse; upregulation of transmission of nerve impulse
Parent terms: is a positive regulation of cell communication; is a positive regulation of nervous system process; is a regulation of transmission of nerve impulse
Regulates: positively regulates transmission of nerve impulse
Child terms with annotated genes: positive regulation of neuronal action potential (1)
Aspect: biological process
Evidence codes: IBA biological aspect of ancestor; IEA electronic annotation

Genes annotated directly (2):
- CARTPT (CART prepropeptide): involved in, IEA
- HCRT (hypocretin neuropeptide precursor): involved in, IBA; IEA

Further genes annotated to more specific terms (1):
- GBA1 (glucosylceramidase beta 1)
